# quadrate-anguloarticular joint

Organism: Danio rerio
Source: Alliance of Genome Resources curated wild-type expression
Aspect: zebrafish anatomy

Joint that articulates quadrate and anguloarticular bones. Quadrate-articular joint is paired.

Genes expressed here (7):
- wls (Wnt ligand secretion mediator): (Larval:Day 4, RNA in situ) PMID:27908786
- omd (osteomodulin): (Larval:Day 5, RNA in situ) PMID:37730805; (Hatching:Long-pec, RNA in situ) PMID:37730805; 1 more
- wnt5b (wingless-type MMTV integration site family, member 5b): (Larval:Day 4, RNA in situ) PMID:27908786
- gpc4 (glypican 4): (Larval:Day 4, RNA in situ) PMID:27908786
- ptgdsb.1 (prostaglandin D2 synthase b, tandem duplicate 1): (Larval:Days 21-29, RNA in situ) PMID:33462117
- gdf5 (growth differentiation factor 5): (Larval:Day 5, RNA in situ) PMID:23159952
- prg4b (proteoglycan 4b): (Larval:Days 21-29, RNA in situ) PMID:27434666; (Juvenile:Days 30-44, RNA in situ) PMID:27434666; 2 more

Identifier: ZFA:0005484
Parent terms: is a synovial joint
